dilated cardiomyopathy 3C
Xenopus laevis, Alliance of Genome Resources disease annotations

A dilated cardiomyopathy that is characterized by severe arrhythmogenic dilated cardiomyopathy (DCM) with onset as young as the teen years but usually in the third to fifth decades of life and that has material basis in mutation in the gene encoding emerin (EMD) on chromosome Xq28.

Identifier: DOID:0051073
Synonyms: CMD3C
Parent terms: is a X-linked monogenic disease; is a dilated cardiomyopathy
Evidence codes: IEA electronic annotation

Associated genes (2):
- emd.L (emerin L homeolog): implicated via orthology, IEA based on EMD (Hsa)
- emd.S (emerin S homeolog): implicated via orthology, IEA based on EMD (Hsa)
